GOBP_P_BODY_ASSEMBLY
Homo sapiens, MSigDB 2026.2.Hs, GO biological process

P-body assembly

Exact source: GO:0033962

Members (20):
AGO2 ATXN2 CNOT1 CNOT2 CNOT6 CNOT6L DDX6 DYNC1H1 EDC3 EIF4ENIF1 LIMD1 LSM14A LSM4 NBDY PAN2 PAN3 PATL1 PATL2 RC3H1 TNRC6A
